# Abnormal Cochlear Sensory Epithelium Morphology MP:0003308

Organism: Mus musculus
Source: Enrichr library MGI Mammalian Phenotype Level 4 2024
Set type: genes associated with a phenotype
Resource: http://www.informatics.jax.org/

Genes (24):
- Baiap2l2 (BAI1-associated protein 2-like 2)
- Ntrk3 (neurotrophic tyrosine kinase, receptor, type 3)
- Gata3 (GATA binding protein 3)
- Igf1r (insulin-like growth factor I receptor)
- Myo6 (myosin VI)
- Pax2 (paired box 2)
- Ednrb (endothelin receptor type B)
- Mafb (MAF bZIP transcription factor B)
- Slc26a4 (solute carrier family 26, member 4)
- Pou4f3 (POU domain, class 4, transcription factor 3)
- Osbpl2 (oxysterol binding protein-like 2)
- Kcne1 (potassium voltage-gated channel, Isk-related subfamily, member 1)
- Fgfr3 (fibroblast growth factor receptor 3)
- Jag1 (jagged 1)
- Fgfr2 (fibroblast growth factor receptor 2)
- Hoxa1 (homeobox A1)
- Nr2f1 (nuclear receptor subfamily 2, group F, member 1)
- Fgfr1 (fibroblast growth factor receptor 1)
- Pcdh15 (protocadherin 15)
- Ntrk2 (neurotrophic tyrosine kinase, receptor, type 2)
- Kcnq1 (potassium voltage-gated channel, subfamily Q, member 1)
- Gbx2 (gastrulation brain homeobox 2)
- Cdh23 (cadherin related 23 (otocadherin))
- Celsr1 (cadherin, EGF LAG seven-pass G-type receptor 1)
